# negative regulation of developmental process

Organism: Homo sapiens
Source: Harmonizome dataset GO Biological Process Annotations 2025
Set type: biological process
Association: gene-biological process associations from curated gene annotations
Measurement: association by literature curation

Any process that stops, prevents or reduces the rate or extent of development, the biological process whose specific outcome is the progression of an organism over time from an initial condition (e.g. a zygote, or a young adult) to a later condition (e.g. a multicellular animal or an aged adult). (Gene Ontology, GO_0051093)

Genes (112):
- ACTL6A (actin like 6A)
- ACTL6B (actin like 6B)
- ACVR1B (activin A receptor type 1B)
- ADCK1 (aarF domain containing kinase 1)
- ALPK2 (alpha kinase 2)
- AMH (anti-Mullerian hormone)
- ANP32B (acidic nuclear phosphoprotein 32 family member B)
- APOE (apolipoprotein E)
- ARHGEF15 (Rho guanine nucleotide exchange factor 15)
- ARID4A (AT-rich interaction domain 4A)
- ARID4B (AT-rich interaction domain 4B)
- ARPIN-AP3S2 (ARPIN-AP3S2 readthrough)
- BCL11A (BCL11 transcription factor A)
- BCL7A (BAF chromatin remodeling complex subunit BCL7A)
- BCL7B (BAF chromatin remodeling complex subunit BCL7B)
- BCL7C (BAF chromatin remodeling complex subunit BCL7C)
- BGLAP (bone gamma-carboxyglutamate protein)
- BICRA (BRD4 interacting chromatin remodeling complex associated protein)
- BICRAL (BICRA like chromatin remodeling complex associated protein)
- BMP4 (bone morphogenetic protein 4)
- BMP8B (bone morphogenetic protein 8b)
- BNIP3 (BCL2 interacting protein 3)
- BRD9 (bromodomain containing 9)
- BRMS1L (BRMS1 like transcriptional repressor)
- C11orf65 (chromosome 11 open reading frame 65)
- CDK6 (cyclin dependent kinase 6)
- CER1 (cerberus 1, DAN family BMP antagonist)
- CST3 (cystatin C)
- DCC (DCC netrin 1 receptor)
- DLL1 (delta like canonical Notch ligand 1)
- ELAPOR2 (endosome-lysosome associated apoptosis and autophagy regulator family member 2)
- FGFR3 (fibroblast growth factor receptor 3)
- FOXC1 (forkhead box C1)
- FOXJ1 (forkhead box J1)
- FUZ (fuzzy planar cell polarity protein)
- GAS6 (growth arrest specific 6)
- GREM1 (gremlin 1, DAN family BMP antagonist)
- GRIN3A (glutamate ionotropic receptor NMDA type subunit 3A)
- HDAC1 (histone deacetylase 1)
- HDAC2 (histone deacetylase 2)
- HEY1 (hes related family bHLH transcription factor with YRPW motif 1)
- HEY2 (hes related family bHLH transcription factor with YRPW motif 2)
- HOPX (HOP homeobox)
- HUWE1 (HECT, UBA and WWE domain containing E3 ubiquitin protein ligase 1)
- HYAL3 (hyaluronidase 3)
- ING1 (inhibitor of growth family member 1)
- ING3 (inhibitor of growth family member 3)
- KANK1 (KN motif and ankyrin repeat domains 1)
- KIAA0319 (KIAA0319)
- KLF7 (KLF transcription factor 7)
- LOXL2 (lysyl oxidase like 2)
- MAPT (microtubule associated protein tau)
- MGARP (mitochondria localized glutamic acid rich protein)
- MUL1 (mitochondrial E3 ubiquitin protein ligase 1)
- NANOS3 (nanos C2HC-type zinc finger 3)
- NEUROD2 (neuronal differentiation 2)
- NFIB (nuclear factor I B)
- NKX3-1 (NK3 homeobox 1)
- NOTCH1 (notch receptor 1)
- NOTCH4 (notch receptor 4)
- OGT (O-linked N-acetylglucosamine (GlcNAc) transferase)
- OMA1 (OMA1 zinc metallopeptidase)
- PARP1 (poly(ADP-ribose) polymerase 1)
- PARP3 (poly(ADP-ribose) polymerase family member 3)
- PHF14 (PHD finger protein 14)
- PINK1 (PTEN induced kinase 1)
- POTEF (POTE ankyrin domain family member F)
- POU4F2 (POU class 4 homeobox 2)
- PPARG (peroxisome proliferator activated receptor gamma)
- PRAME (PRAME nuclear receptor transcriptional regulator)
- PRKN (parkin RBR E3 ubiquitin protein ligase)
- PTPRS (protein tyrosine phosphatase receptor type S)
- RAPGEF3 (Rap guanine nucleotide exchange factor 3)
- RBBP4 (RB binding protein 4, chromatin remodeling factor)
- RBBP7 (RB binding protein 7, chromatin remodeling factor)
- RC3H1 (ring finger and CCCH-type domains 1)
- ROCK1 (Rho associated coiled-coil containing protein kinase 1)
- ROCK2 (Rho associated coiled-coil containing protein kinase 2)
- RPS6KA6 (ribosomal protein S6 kinase A6)
- SAP130 (Sin3A associated protein 130)
- SAP30 (Sin3A associated protein 30)
- SAP30L (SAP30 like)
- SFMBT1 (Scm like with four mbt domains 1)
- SHH (sonic hedgehog signaling molecule)
- SIN3A (SIN3 transcription regulator family member A)
- SINHCAF (SIN3-HDAC complex associated factor)
- SMAD2 (SMAD family member 2)
- SMAD3 (SMAD family member 3)
- SMARCA2 (SWI/SNF related BAF chromatin remodeling complex subunit ATPase 2)
- SMARCA4 (SWI/SNF related BAF chromatin remodeling complex subunit ATPase 4)
- SMARCC1 (SWI/SNF related BAF chromatin remodeling complex subunit C1)
- SMARCD1 (SWI/SNF related BAF chromatin remodeling complex subunit D1)
- SOX9 (SRY-box transcription factor 9)
- SPI1 (Spi-1 proto-oncogene)
- SPRY3 (sprouty RTK signaling antagonist 3)
- SRGAP2C (SLIT-ROBO Rho GTPase activating protein 2C)
- SS18 (SS18 subunit of BAF chromatin remodeling complex)
- SUDS3 (SIN3A corepressor complex component SDS3)
- SUZ12 (SUZ12 polycomb repressive complex 2 subunit)
- TBX1 (T-box transcription factor 1)
- TBX2 (T-box transcription factor 2)
- TENT5C (terminal nucleotidyltransferase 5C)
- TET1 (tet methylcytosine dioxygenase 1)
- TFRC (transferrin receptor)
- TGFB1 (transforming growth factor beta 1)
- THY1 (Thy-1 cell surface antigen)
- VASH1 (vasohibin 1)
- VAT1 (vesicle amine transport 1)
- WNT11 (Wnt family member 11)
- WNT9B (Wnt family member 9B)
- ZNF296 (zinc finger protein 296)
- ZNF706 (zinc finger protein 706)

Link: http://amigo.geneontology.org/amigo/term/GO:0051093
